# AUGGAAA

Organism: Mus musculus
Source: miEAA, miRBase Seed family mature

microRNAs (1):
- mmu-miR-7061-5p
